Organism: Homo sapiens
Source: miEAA, miRTarBase mature

microRNAs (3):
hsa-miR-153-5p, hsa-miR-302a-5p, hsa-let-7b-5p

microRNA set: SPATA12
